# mitotic spindle assembly checkpoint

Organism: Homo sapiens
Source: miEAA, miRPathDB GO Biological process mature

microRNAs (4):
hsa-miR-192-5p hsa-miR-155-5p hsa-miR-215-5p hsa-miR-26a-5p
